Organism: Rattus norvegicus
Source: TransmiR v3, literature

Activated microRNAs (1):
- rno-mir-1322: H9c2, Luciferase reporter assay; PMID 36446154

Transcription factor: Yy1 (YY1 transcription factor)
